Organism: Mus musculus
Source: Alliance of Genome Resources disease annotations
Evidence codes: IEA electronic annotation

Associated genes (1):
- Aspscr1 (ASPSCR1 tether for SLC2A4, UBX domain containing): implicated via orthology, IEA based on ASPSCR1 (Hsa)

Disease: alveolar soft part sarcoma
A soft tissue cancer that is a slow growing tumor of an unknown origin that effects children and effects young adults.
Identifier: DOID:4239
Synonyms: adult alveolar soft part sarcoma; ASPS; childhood alveolar soft part sarcoma; pediatric alveolar soft part sarcoma
Parent terms: is a sarcoma; is a skeletal muscle cancer; is a Muscle Tissue Neoplasms
